Organism: Homo sapiens
Source: DISEASES (Jensen lab), knowledge channel; confidence from 1 to 5

Genes annotated directly: confidence 5, MedlinePlus (57):
ABCA3 AKAP13 ALK ATP11A BRAF CDKN2A DDR2 DKC1 DLEC1 DPP9 DSP EGFR ELMOD2 ERBB2 FAM13A HLA-DPB1 HLA-DRB1 IRF1 IVD KEAP1 KRAS MAP2K1 MAP3K8 MAPT MET
MICA MUC5B NF1 NRAS NRG1 PARN PIK3CA PPP2R1B PRKN PTEN RASSF1 RB1 RET RIT1 ROS1 RTEL1 SFTPA1 SFTPA2 SFTPC SLC34A2 SMARCA4 STK11 STN1 TERC TERT
TGFB1 TINF2 TLR3 TOLLIP TP53 TSC1 TSC2

Term: ICD10:J984
